spermidine biosynthetic process
Candida albicans SC5314, Gene Ontology annotations

The chemical reactions and pathways resulting in the formation of spermidine, N-(3-aminopropyl)-1,4-diaminobutane.

Identifier: GO:0008295
Synonyms: spermidine anabolism; spermidine biosynthesis; spermidine formation; spermidine synthesis
Parent terms: is a polyamine biosynthetic process; is a spermidine metabolic process
Aspect: biological process
Evidence codes: IBA biological aspect of ancestor

Genes annotated directly (3):
- CAALFM_C113330CA (spermine synthase): involved in, IBA
- SPE2 (adenosylmethionine decarboxylase): involved in, IBA
- SPE3 (spermidine synthase): involved in, IBA
